# SDK2

Organism: Homo sapiens
Source: Harmonizome dataset Pathway Commons Protein-Protein Interactions
Set type: interacting protein
Association: protein-protein associations from low-throughput or high-throughput protein-protein interaction data
Measurement: association by data aggregation

sidekick cell adhesion molecule 2. The protein encoded by this gene is a member of the immunoglobulin superfamily. The protein contains two immunoglobulin domains and thirteen fibronectin type III domains. Fibronectin type III domains are present in both extracellular and intracellular proteins and tandem repeats are known to contain binding sites for DNA, heparin and the cell surface. This protein, and a homologous mouse sequence, are very similar to the Drosophila sidekick gene product but the specific function of this superfamily member is not yet known. Evidence for alternative splicing at this gene locus has been observed but the full-length nature of additional variants has not yet been determined. [provided by RefSeq, Jul 2008] (NCBI Entrez Gene Database, 54549)

Genes (2):
BRCA1, UBC

Link: http://www.ncbi.nlm.nih.gov/gene/54549
